CWC25 (Homo sapiens): relations recorded in curated interaction databases

CWC25 interacts with ANAPC15 (BioGRID) [PMID 33961781]; ANKRD50 (BioGRID) [PMID 33961781]; ARGLU1 (IntAct) [PMID 30698747]; CBY1 (IntAct/BioGRID) [PMID 27173435]; CCDC85B (IntAct/BioGRID/HPRD) [PMID 16189514]; CDC5L (BioGRID) [PMID 29395067]; CGN (IntAct/BioGRID) [PMID 27173435]; COL8A1 (BioGRID) [PMID 33961781]; COPS6 (IntAct/BioGRID) [PMID 21145461]; CYCS (BioGRID) [PMID 33961781]; CYTH4 (BioGRID) [PMID 33961781]; DDX23 (BioGRID) [PMID 34079125]; DHX40 (BioGRID) [PMID 34079125]; DHX8 (BioGRID) [PMID 34079125]; DVL2 (IntAct/BioGRID) [PMID 26496610]; EPHA1 (IntAct/BioGRID) [PMID 35384245]; EZH1 (BioGRID) [PMID 33961781]; FHIP1A (IntAct) [PMID 34882091]; FMR1 (IntAct/BioGRID) [PMID 32296183]; GAGE5 (BioGRID) [PMID 33961781]; GIGYF1 (IntAct/BioGRID) [PMID 27173435]; H2AJ (BioGRID) [PMID 33961781]; HNF4A (BIND) [PMID 14988562]; IFI27L1 (BioGRID) [PMID 33961781]; IFI6 (BioGRID) [PMID 33961781].
CWC25 interacts with INPP5E (IntAct/BioGRID) [PMID 27173435]; JPH3 (BioGRID) [PMID 33961781]; KCTD3 (IntAct/BioGRID) [PMID 27173435]; KIF13B (IntAct/BioGRID) [PMID 27173435]; KIF14 (BioGRID) [PMID 31586073]; KRT34 (IntAct/BioGRID) [PMID 32296183]; KSR1 (IntAct/BioGRID) [PMID 27173435]; LAMC3 (BioGRID) [PMID 21988832]; LINC02910 (BioGRID) [PMID 33961781]; LPIN3 (IntAct/BioGRID) [PMID 27173435]; MALL (BioGRID) [PMID 33961781]; MDM2 (IntAct/BioGRID) [PMID 20195357]; MYCN (BioGRID) [PMID 35013218]; NOP56 (BioGRID) [PMID 34079125]; OGT (BioGRID) [PMID 32994395]; PEBP1 (IntAct/BioGRID) [PMID 31980649]; RAF1 (BioGRID) [PMID 36244648]; RPS6 (BioGRID) [PMID 34079125]; SAA1 (BioGRID) [PMID 33961781]; SERF2 (BioGRID) [PMID 33961781]; SLFN11 (BioGRID) [PMID 33536335]; SLITRK2 (BioGRID) [PMID 33961781]; SOX2 (BioGRID) [PMID 34732716]; SP100 (IntAct/BioGRID) [PMID 24981860]; SUMO1 (BioGRID) [PMID 33961781].
CWC25 interacts with TMEM14B (BioGRID) [PMID 33961781]; TPX2 (BioGRID) [PMID 33961781]; TRIM21 (IntAct/BioGRID) [PMID 32296183]; UBE4A (IntAct/BioGRID) [PMID 30021884]; UQCR11 (BioGRID) [PMID 33961781]; ZBTB21 (IntAct/BioGRID) [PMID 27173435]; ZRANB1 (BioGRID) [PMID 35944360].